Organism: Homo sapiens
Source: Harmonizome dataset PFOCR Pathway Figure Associations 2024
Set type: pathway
Association: protein-pathway associations extracted from figures in published literature
Measurement: association by literature curation

Genes (9):
MCM2 MCM3 MCM4 MCM5 MCM6 MCM7 PCNA POLN RAD18

Set: PMC2951227__F7
Hypothetical model for Rad18-dependent activation of the FA pathway in response to bulky DNA adducts (Pathway Figure Optical Character Recognition, )
Study: PMC2951227
Link: https://pfocr.wikipathways.org/figures/PMC2951227__F7.html
